Organism: Mus musculus
Source: Enrichr library MGI Mammalian Phenotype 2017
Set type: genes associated with a phenotype

Genes (28):
- Fah (fumarylacetoacetate hydrolase)
- Col4a3 (collagen, type IV, alpha 3)
- Foxp3 (forkhead box P3)
- Zfp36l2 (zinc finger protein 36, C3H type-like 2)
- Rrm2b (ribonucleotide reductase M2 B (TP53 inducible))
- Kmt2a (lysine (K)-specific methyltransferase 2A)
- Vegfa (vascular endothelial growth factor A)
- Ptgs2 (prostaglandin-endoperoxide synthase 2)
- Aqp11 (aquaporin 11)
- Zfp950 (zinc finger protein 950)
- Uox (urate oxidase)
- Glis2 (GLIS family zinc finger 2)
- Col4a4 (collagen, type IV, alpha 4)
- Pik3c2a (phosphatidylinositol-4-phosphate 3-kinase catalytic subunit type 2 alpha)
- Lipa (lipase A, lysosomal acid type)
- Tiparp (TCDD-inducible poly(ADP-ribose) polymerase)
- Actn4 (actinin alpha 4)
- Hsd17b2 (hydroxysteroid (17-beta) dehydrogenase 2)
- Wwtr1 (WW domain containing transcription regulator 1)
- Gne (glucosamine (UDP-N-acetyl)-2-epimerase/N-acetylmannosamine kinase)
- Sgpl1 (sphingosine phosphate lyase 1)
- Tns1 (tensin 1)
- Arid5b (AT-rich interaction domain 5B)
- Lgmn (legumain)
- Golm1 (golgi membrane protein 1)
- Col4a5 (collagen, type IV, alpha 5)
- Chd2 (chromodomain helicase DNA binding protein 2)
- Xdh (xanthine dehydrogenase)

Gene set: MP:0004969 pale kidney
